# mitotic metaphase plate congression

Organism: Homo sapiens
Source: Harmonizome dataset GO Biological Process Annotations 2015
Set type: biological process

The cell cycle process in which chromosomes are aligned at the metaphase plate, a plane halfway between the poles of the mitotic spindle, during mitosis. (Gene Ontology, GO_0007080)

Genes (33):
- SPDL1 (spindle apparatus coiled-coil protein 1)
- SEH1L (SEH1 like nucleoporin)
- CHMP7 (charged multivesicular body protein 7)
- RAB11A (RAB11A, member RAS oncogene family)
- CENPE (centromere protein E)
- BECN1 (beclin 1)
- CUL3 (cullin 3)
- ZW10 (zw10 kinetochore protein)
- VPS4B (vacuolar protein sorting 4 homolog B)
- KIF18A (kinesin family member 18A)
- RRS1 (regulator of ribosome synthesis 1)
- VPS4A (vacuolar protein sorting 4 homolog A)
- KIF22 (kinesin family member 22)
- CHMP6 (charged multivesicular body protein 6)
- CHMP4A (charged multivesicular body protein 4A)
- CHMP2B (charged multivesicular body protein 2B)
- CDCA5 (cell division cycle associated 5)
- CHMP4C (charged multivesicular body protein 4C)
- CDC23 (cell division cycle 23)
- CHMP1A (charged multivesicular body protein 1A)
- CHMP1B (charged multivesicular body protein 1B)
- KIFC1 (kinesin family member C1)
- CHMP2A (charged multivesicular body protein 2A)
- KIF14 (kinesin family member 14)
- CHMP5 (charged multivesicular body protein 5)
- CDCA8 (cell division cycle associated 8)
- CEP55 (centrosomal protein 55)
- PDCD6IP (programmed cell death 6 interacting protein)
- CCNB1 (cyclin B1)
- PINX1 (PIN2 (TERF1) interacting telomerase inhibitor 1)
- PSRC1 (proline and serine rich coiled-coil 1)
- KIF2C (kinesin family member 2C)
- CHMP4B (charged multivesicular body protein 4B)

Link: http://amigo.geneontology.org/amigo/term/GO:0007080
